Set: ERBB2
Species: Homo sapiens
Database: Harmonizome dataset Hub Proteins Protein-Protein Interactions
Description: erb-b2 receptor tyrosine kinase 2. This gene encodes a member of the epidermal growth factor (EGF) receptor family of receptor tyrosine kinases. This protein has no ligand binding domain of its own and therefore cannot bind growth factors. However, it does bind tightly to other ligand-bound EGF receptor family members to form a heterodimer, stabilizing ligand binding and enhancing kinase-mediated activation of downstream signalling pathways, such as those involving mitogen-activated protein kinase and phosphatidylinositol-3 kinase. Allelic variations at amino acid positions 654 and 655 of isoform a (positions 624 and 625 of isoform b) have been reported, with the most common allele, Ile654/Ile655, shown here. Amplification and/or overexpression of this gene has been reported in numerous cancers, including breast and ovarian tumors. Alternative splicing results in several additional transcript variants, some encoding different isoforms and others that have not been fully characterized. [provided by RefSeq, Jul 2008] (NCBI Entrez Gene Database, 2064)
Link: http://www.ncbi.nlm.nih.gov/gene/2064
Set type: hub protein
Association: protein-hub protein associations from aggregated protein-protein interaction data
Measurement: association by data aggregation

Genes (170):
PIK3CD, ETV1, ABL2, ESR1, VEGFB, IRS2, PICK1, BTC, HDAC6, TLN1, PIK3R5, EPHB2, CAMK2A, NCK2, SH2B3, MAPK8IP1, GAB2, SYK, TGFA, ERBIN, SHC3, FGR, VEGFD, SH3BP2, EGF,
PRKCB, RIN1, SOCS1, MATK, MMP16, PIK3CG, TXK, ELF3, GRAP2, PLCG1, BLNK, NTRK1, SH2D1B, PDGFC, CAV1, PIK3CA, ACP3, LYN, VAV1, PAK1, CLNK, SHC1, PTPRE, IRS1, STUB1,
PIK3R3, JAK2, DLG2, FYB1, GRB2, SLA2, SERPINA3, MUC4, ABL1, UBB, SLA, SUPT6H, DDX10, PIK3R1, CDC37, VEGFA, PIK3C2B, INS, DOK1, SH3BGRL, NCOR1, EPB41, SHC4, PDGFA, ERBB3,
PDLIM1, LRIG1, NCOA3, VAV3, PTPN11, DOK6, BCAR3, TNS2, SH2D5, SH2B2, HSP90B1, DLG3, STAT3, SEC24B, SRC, IRS4, GRB7, PRKCA, CRK, CDH1, MUC1, CTNNB1, APBB1, RASA1, CDK1,
CTNND1, PDGFD, PTK2, TNS3, SH2D3A, SH3BGRL3, ERBB2, CEP152, CISH, CD82, RIN2, UBC, H3-3A, HLA-A, PLCG2, ANKS1A, JAK1, TSC2, RAB7A, ERBB4, PIK3C2A, HSP90AA1, ERRFI1, APBB3, ITK,
CHN1, PTK2B, EGFR, SH2D2A, TP53RK, TEC, STAT1, PIK3R2, OSMR, PTPN18, HGF, PIK3CB, ANKS1B, SHC2, IL6ST, GDF15, MAPK8IP2, IGF1, BLK, BMX, PLXNB1, SNTA1, ITGB4, AGTR2, DOK4,
DAB1, FER, PDGFB, CRKL, NF2, DLG4, PRKACA, VAV2, HSPA4, TOB1, PGF, CTNNA1, CD44, CALM1, JUP, NRG1, SOS1, ITGA5, VEGFC, DOCK7
